Organism: Homo sapiens
Source: Harmonizome dataset Pathway Commons Protein-Protein Interactions
Set type: interacting protein
Association: protein-protein associations from low-throughput or high-throughput protein-protein interaction data
Measurement: association by data aggregation

Genes (69):
- MLH1 (mutL homolog 1)
- ATAD5 (ATPase family AAA domain containing 5)
- SETMAR (SET and mariner transposase domain methyltransferase)
- FEN1 (flap structure-specific endonuclease 1)
- BCL2L1 (BCL2 like 1)
- FANCB (FA complementation group B)
- FEM1B (fem-1 homolog B)
- MSH2 (mutS homolog 2)
- YWHAQ (tyrosine 3-monooxygenase/tryptophan 5-monooxygenase activation protein theta)
- FANCF (FA complementation group F)
- ATRX (ATRX chromatin remodeler)
- RAD9B (RAD9 checkpoint clamp component B)
- RFC5 (replication factor C subunit 5)
- COPS5 (COP9 signalosome subunit 5)
- RPA1 (replication protein A1)
- RAD17 (RAD17 checkpoint clamp loader component)
- RAD1 (RAD1 checkpoint DNA exonuclease)
- FANCL (FA complementation group L)
- TLK1 (tousled like kinase 1)
- UBE2T (ubiquitin conjugating enzyme E2 T)
- CDK2 (cyclin dependent kinase 2)
- FANCC (FA complementation group C)
- MDM2 (MDM2 proto-oncogene)
- RFC4 (replication factor C subunit 4)
- RFC2 (replication factor C subunit 2)
- RFC3 (replication factor C subunit 3)
- SF3B3 (splicing factor 3b subunit 3)
- E2F1 (E2F transcription factor 1)
- AR (androgen receptor)
- DNAJC7 (DnaJ heat shock protein family (Hsp40) member C7)
- SFN (stratifin)
- ATR (ATR checkpoint kinase)
- UBC (ubiquitin C)
- MSH3 (mutS homolog 3)
- FANCG (FA complementation group G)
- CLSPN (claspin)
- FANCE (FA complementation group E)
- YWHAZ (tyrosine 3-monooxygenase/tryptophan 5-monooxygenase activation protein zeta)
- NR3C1 (nuclear receptor subfamily 3 group C member 1)
- POLB (DNA polymerase beta)
- YWHAH (tyrosine 3-monooxygenase/tryptophan 5-monooxygenase activation protein eta)
- HES1 (hes family bHLH transcription factor 1)
- HDAC1 (histone deacetylase 1)
- ATM (ATM serine/threonine kinase)
- TOPBP1 (DNA topoisomerase II binding protein 1)
- CSNK2A1 (casein kinase 2 alpha 1)
- MCM2 (minichromosome maintenance complex component 2)
- RPA2 (replication protein A2)
- PCNA (proliferating cell nuclear antigen)
- MAX (MYC associated transcriptional regulator X)
- CDK1 (cyclin dependent kinase 1)
- FAAP100 (FA core complex associated protein 100)
- LIG1 (DNA ligase 1)
- MSH6 (mutS homolog 6)
- NBN (nibrin)
- FANCA (FA complementation group A)
- MYC (MYC proto-oncogene, bHLH transcription factor)
- FANCD2 (FA complementation group D2)
- YWHAG (tyrosine 3-monooxygenase/tryptophan 5-monooxygenase activation protein gamma)
- ITSN2 (intersectin 2)
- YWHAE (tyrosine 3-monooxygenase/tryptophan 5-monooxygenase activation protein epsilon)
- DNMT1 (DNA methyltransferase 1)
- ABL1 (ABL proto-oncogene 1, non-receptor tyrosine kinase)
- BCL2 (BCL2 apoptosis regulator)
- FANCI (FA complementation group I)
- HUS1B (HUS1 checkpoint clamp component B)
- HUS1 (HUS1 checkpoint clamp component)
- YWHAB (tyrosine 3-monooxygenase/tryptophan 5-monooxygenase activation protein beta)
- CHEK2 (checkpoint kinase 2)

Gene set: RAD9A
RAD9 homolog A (S. pombe). This gene product is highly similar to Schizosaccharomyces pombe rad9, a cell cycle checkpoint protein required for cell cycle arrest and DNA damage repair. This protein possesses 3' to 5' exonuclease activity, which may contribute to its role in sensing and repairing DNA damage. It forms a checkpoint protein complex with RAD1 and HUS1. This complex is recruited by checkpoint protein RAD17 to the sites of DNA damage, which is thought to be important for triggering the checkpoint-signaling cascade. Alternatively spliced transcript variants encoding different isoforms have been found for this gene. [provided by RefSeq, Aug 2011] (NCBI Entrez Gene Database, 5883)
Link: http://www.ncbi.nlm.nih.gov/gene/5883
